Organism: Mus musculus
Source: miEAA, miRTarBase mature

microRNAs (2):
mmu-miR-1192, mmu-miR-495-3p

microRNA set: Ubtd2
